Organism: Homo sapiens
Source: Probes & Drugs

Targets (12):
- CAWG_05553: cellular pActivity 6.2
- FFP: biochemical pActivity 5.32
- HTT (huntingtin): biochemical pActivity 4.85
- KMT2A (lysine methyltransferase 2A): biochemical pActivity 5.65
- L3MBTL1 (L3MBTL histone methyl-lysine binding protein 1): biochemical pActivity 6.15
- LMNA (lamin A/C): biochemical pActivity 4.45
- MAPK1 (mitogen-activated protein kinase 1): biochemical pActivity 4.45
- MAPT (microtubule associated protein tau): biochemical pActivity 4.7
- MEN1 (menin 1): biochemical pActivity 5.65
- MITF (melanocyte inducing transcription factor): cellular pActivity 5.0
- NPSR1 (neuropeptide S receptor 1): biochemical pActivity 5.0
- RORC (RAR related orphan receptor C): biochemical pActivity 4.45

Compound: PD120666
